ALDH1A2 (Homo sapiens): relations recorded in curated interaction databases

ALDH1A2 interacts with AKTIP (BioGRID) [PMID 33961781]; ALDH1A1 (BioGRID) [PMID 33961781]; ALDH2 (IntAct/BioGRID) [PMID 26186194, 28514442, 33961781]; ANAPC2 (BioGRID) [PMID 34079125]; ANKRD33 (BioGRID) [PMID 33961781]; B2M (IntAct) [PMID 28169297]; BICD2 (BioGRID) [PMID 28718761]; BOC (BioGRID) [PMID 33961781]; BTRC (BioGRID) [PMID 25900982]; CA4 (BioGRID) [PMID 33961781]; CANX (IntAct/BioGRID) [PMID 29568061]; CCNF (BioGRID) [PMID 36114006]; CFTR (IntAct) [PMID 36012204]; CHMP6 (BioGRID) [PMID 33961781]; CLTA (BioGRID) [PMID 34079125]; DYNC1LI1 (BioGRID) [PMID 28718761]; ERLEC1 (BioGRID) [PMID 33961781]; GAL (BioGRID) [PMID 33961781]; HOOK1 (BioGRID) [PMID 28718761]; HTRA2 (BioGRID) [PMID 17266347]; IDS (BioGRID) [PMID 33961781]; KPTN (BioGRID) [PMID 33961781]; MARCKS (BioGRID) [PMID 34079125]; METTL6 (BioGRID) [PMID 33961781]; MPZL1 (IntAct/BioGRID) [PMID 28514442].
ALDH1A2 interacts with NAA40 (BioGRID) [PMID 33916271]; NANS (BioGRID) [PMID 33961781]; OGT (BioGRID) [PMID 32994395]; OR3A1 (BioGRID) [PMID 33961781]; PLEKHA4 (BioGRID) [PMID 31091453]; PRKAA1 (IntAct/BioGRID) [PMID 32707033]; PRKN (BioGRID) [PMID 35987950]; PRPH (BioGRID) [PMID 34079125]; SFXN2 (BioGRID) [PMID 33961781]; SH3BGRL3 (BioGRID) [PMID 33961781]; TIPARP (BioGRID) [PMID 35439318]; UBE2D4 (IntAct) [PMID 19549727]; UBE3A (BioGRID) [PMID 32545848]; WASHC3 (BioGRID) [PMID 33961781]; ZNF69 (BioGRID) [PMID 33961781].